GO term: intrinsic apoptotic signaling pathway in response to endoplasmic reticulum stress
Species: Xenopus tropicalis
Database: Gene Ontology annotations
Description: The series of molecular signals in which an intracellular signal is conveyed to trigger the apoptotic death of a cell. The pathway is induced in response to a stimulus indicating endoplasmic reticulum (ER) stress, and ends when the execution phase of apoptosis is triggered. ER stress usually results from the accumulation of unfolded or misfolded proteins in the ER lumen.
Identifier: GO:0070059
Synonyms: apoptosis in response to ER stress; apoptosis triggered by ER stress; endoplasmic reticulum stress-induced apoptosis; ER stress-induced apoptosis; intrinsic apoptotic signaling pathway induced by endoplasmic reticulum stress
Parent terms: is a response to endoplasmic reticulum stress; is a intrinsic apoptotic signaling pathway
Aspect: biological process
Evidence codes: IBA biological aspect of ancestor

Genes annotated directly: involved in, IBA (4):
map3k5, ddit3, ern2, ern1
